CAL-85-1
Homo sapiens, Harmonizome dataset Klijn et al., Nat. Biotechnol., 2015 Cell Line Gene Expression Profiles

disease: adenocarcinoma, breast (Cell Line Ontology, CLO_0002190)

Set type: cell line
Association: gene-cell line associations by differential expression of gene across cell lines
Measurement: gene expression by RNA-seq

High expression (679):
AHI1, PARP2, PIP4P1, ACP7, ZSCAN12P1, LOC100287290, CMTM6, PAPPA, KPNA4, RARRES1, PCYT1A, TLR1, MTMR2, PRC1-AS1, RTKN2, DNAJC21, ZNF165, PRKAA1, SYTL4, FAM3C, CAST, ENDOD1, GCNT2, CHMP2B, TTC5,
DSE, OXSR1, PNP, CWC15, TAB3, MAPRE1, HBS1L, CD274, PPP4R1, APEX1, CARD6, PITRM1, ZNF114, UBE3C, RAD1, CHRNB1, GOLGA4, ATL2, RNF103-CHMP3, TFRC, CHMP3, PTPRB, MFN1, TARS1, ZFR,
PRC1, ATMIN, CTSV, MFSD1, PUM3, TMF1, PAK2, GOLT1B, KCTD9, PTPN11, STK38, TMEM41A, CLTRN, POLR3F, STRN, ANKLE2, FHOD3, CLTA, MUC6, GNE, GOLPH3, LOC100132240, ITGB1, NCEH1, CGAS,
LRRFIP2, PITRM1-AS1, METTL17, LOC100506325, PIGA, PTPN12, BRIX1, PDZD2, USP43, CHM, DCUN1D1, CREB3, IQGAP1, BROX, CMTR2, DEK, MICB, WDR53, CYB5R2, SRPK1, MASTL, VEZT, SRSF8, SELENOT, IER3,
NSUN2, KIF5B, AKR1B1, MYL12A, ZNF318, MCUR1, ECT2, SMIM13, UBASH3B, EOGT, CAPS2, PSME4, USP14, CHMP5, KIF23, TRIM17, SNRNP48, PXMP4, SEH1L, OTUD1, YIPF6, ZC3H12C, PSMD11, TRMT6, RCAN3,
OTULIN, RALBP1, TENT4A, CEP76, PITPNM3, ZNF514, BTG1, CLIP4, RAP2C, MYD88, NCOA7, LAMA3, BPGM, ACTA1, DYNLT3, STYK1, SUSD1, CMAS, RAB21, STK3, CDC37L1, PDCD10, DYNLT2B, TVP23B, SANBR,
FAM174B, PDGFB, MAP7D2, PGM3, CCDC82, PLGRKT, ATG5, SSPN, PXYLP1, MSMP, ACTR6, SPAG1, STAT3, PGBD1, ERMP1, TLR6, EIF5AL1, YWHAE, BHLHE41, LMBRD2, TNFRSF21, PITPNA, RAB12, TEP1, CENPBD1P,
ANKEF1, RAB42, FGD6, MTMR12, ARHGAP29, RICTOR, AK3, SLC9A7, SLC25A24, ZNF28, RYK, RBM41, HERC3, ZNF185, ARL6IP5, SPIN4, ARHGAP21, PIK3CA, LRTM3, BMAL2, H2BC11, CALM2, PTS, GDE1, PLAA,
CAB39, KIAA0753, PHKA1, LACC1, AAK1, DYNLL2, MAP3K5, VPS8, MAST4, NFE2L3, DAP, PTCHD3P1, LYRM2, ARAP2, PNPLA8, DCBLD1, DROSHA, GMPS, MAP2K4, MCTS2, OSGEP, UBA6, ATG4A, SENP2, SLC31A2,
ALDH1A3, LAMC2, TEX2, DNAJB6, CCT5, REPS2, RSRC1, ITGA2, PTGER4, CAMK2N1, SMC4, NEK7, RCL1, GFM1, PRIM2, SCYL2, TAF3, CENPW, SLC71A3P, PRKAR2B, H2BC4, KCNAB1, PYROXD1, BCAP29, STT3B,
MYH16, DRC10, GOPC, NSFL1C, CDCP1, DCLRE1C, RPL7L1, SENP5, POLH, PLS3, POU5F1, TGFA, IL23A, P2RX4, CEP192, FURIN, OSBP2, SEPTIN11, UBQLN2, TLCD3A, TMEM123, MED31, FBXO48, PAFAH1B2, MELTF-AS1,
BST1, NUP155, MTAP, SLC37A2, ZNF836, TTC33, DSTN, RN7SK, JADE3, FBXO45, MELTF, RPPH1, MAP3K13, RP2, REXO2, ACTRT3, DUSP10, FASTKD3, RDX, HLA-G, NIPBL, TTK, YME1L1, PTBP3, NUP153,
UPF2, ABHD5, RC3H2, EGF, SRR, AIDA, CAPN2, DONSON, RAI14, PAFAH1B1, ATP13A3, SWT1, PTPRK, KIF3C, RBM34, SDC4, SLC30A6, NID2, MYO6, ARHGAP42, RAB18, VSIG10, DRC9, LOC100506985, ANXA3,
RECQL, PDE8A, CETN2, TSPAN6, GRAMD2A, TIPARP, RAD23B, ATP11B, MMS22L, RB1CC1, CCDC71L, ZNF611, NCAPG2, SOX15, H2BC8, PTPN3, SNORA14B, C5orf22, COTL1, NTN4, CDH3, RNF168, MYO10, TSPYL1, CPPED1,
PPP2R3A, PAK6, B4GALT1, KMO, PSMG2, RABGEF1, UBA3, CDCA2, SET, RRP15, ACTL6A, ZNF674, GALNT3, IL13RA1, WAC, CENPI, KIF4A, SNX16, UBE2A, TBR1, H3C4, C22orf23, FBXO28, FMR1, PSMC2,
CDIN1, MMGT1, DNAH14, H2AC7, RANBP9, ECHDC1, OSMR, WFDC3, CRLF3, CHML, BRD10, LIG4, PAQR5, SLC39A8, PICALM, CDC50A, LYPD3, FERMT1, COXFA4L3, PRRG4, SDHAP1, FAM111B, MIR4647, PLCL2, H2BC12,
MAPK14, ASB14, CEP57, EFNB2, RIGI, CLIP1, PAWR, SMS, HUWE1, TDRD7, SLC25A43, TRMT2B, TAGLN, AMD1, SVIL, PGM2L1, KRABD4, MXD1, HDGFL3, GNRHR, CRYBG1, ARRDC4, MORN3, SYPL1, CDC5L,
USP13, MAVS, CSGALNACT1, MTM1, MED10, MCM9, NAPG, APOOL, CUL4B, MESD, PSMD2, MIR922, CDS1, WDR70, GPRC5A, SMC6, STAM, KIF1C, TRIP13, H4C8, PKD1L2, SPRTN, TMOD1, ECPAS, FUT8,
PRR11, LTBP2, ROCK1, TOPORS, SIRPB2, TMTC3, NIPAL1, ESF1, HEBP2, TMEM170A, CAPS, MIR4315-1, INPP5K, SDCBP2, NEDD1, CD2AP, ATPSCKMT, DAAM1, LMAN2L, ZNF468, E2F3, CCDC186, ZNF880, THBS1, MIR4653,
FOXC1, SLC17A5, B3GNT5, PADI2, PROM2, NIPAL3, APTX, PPP1R3B, OPN3, NMD3, RUBCN, WRNIP1, INSIG2, FOCAD, SLC4A7, USP31, EPS8, RASGRF1, UGP2, UHRF2, LOC100506499, MED14, PKIB, ZW10, TM4SF19-DYNLT2B,
RSU1, NDEL1, CCNYL1, DIAPH3, RANBP6, FERRY3, DDX3X, PLOD2, RLIG1, FOXO3, MAGT1, ADGRG1, MGAT4A, NHS, SBDS, CHRNA5, CHUK, SH2D4A, GTF3C5, ATP2C1, CD109, UPK2, USP6, MICA, UBXN7,
C1GALT1C1, YWHAH, RAB23, NDRG4, PSMA4, KRR1, CXCL16, UBE2G1, CDK14, WDR44, RAB6A, PPP4R2, CREG1, SBDSP1, CALU, STPG4, POT1, RASIP1, BIRC3, ICE1, FAM114A1, DDX47, ADPRM, PERP, BTG3,
MPZL3, FKBP1A, CCDC50, LOC100506562, MORC3, CEP55, SPECC1, RBM7, OPTN, GREB1L, RCN2, SNORD118, SATL1, PRKCI, ANKRD26, KLHDC10, LOC440434, BRCC3, C6orf62, TBC1D3, RAB14, ZNF701, HSP90AA1, GLIPR1, C1QL3,
MANSC1, GLB1L, KATNBL1P6, STK26, FLJ23867, LAMP2, ECT2L, BAG2, ATF7IP, HECA, SLC35B3, MOSPD1, RIPK2, ARHGEF28, TPX2, CSF1R, CTDSPL, TTC39C, DNAH5, MRPS17, HSP90AB2P, TEX30, PYGB, L1CAM, H2AC11,
PAK1IP1, NCBP1, FXYD5, EIF4A1, DENND4C, EHBP1, SLK, FAM199X, SNORD17, NPEPPS, TMEM14B, MIMS1, CMTM7, TWSG1, GFM2, FAM20B, H2BC5, TMEM139, MPHOSPH6, SLC35A2, VAPA, CLDN1, SERHL, PPP3R1, RABGAP1,
DIAPH2, NXT2, IL11, DYSF, FANCL, MIR4775, UBXN2A, ZNF732, CDKAL1, PSMD12, PPP2R1B, USP16, RAB41, MRPL33, WNT9A, SNORA71A, COPS3, SULT2B1, KRCC1, TAP2, YWHAQ, MFAP3L, TMEM14C, MGST1, ZNF622,
H2BC6, YES1, ERCC6, TAF5L, CCDC127, SC5D, CEBPZ, SENP3-EIF4A1, ATP6AP2, RMRP, ZNF286A, EXOC8, DBNDD2, TOB2P1, MMUT, MBOAT2, ZSCAN9, LIN9, GRHL1, NLRP1, SNORD101, C3orf38, ZNF137P, EXPH5, H2BC7,
TMEM106A, ELF4, SPATA6L, VRK2

Low expression (885):
RUNDC3A, PARD6G, GATB, SCAND1, CORT, BCOR, ALKBH7, PCOLCE, ZNF414, NAGPA-AS1, NBR2, VPS37D, SNORA71B, SRP54-AS1, ZNF764, QTRT1, GLI4, LOC100287049, XAB2, TIGD4, TUT1, HIGD2A, ZNF775, PCSK4, ALG1L1P,
AK8, MAP2K2, CORO7-PAM16, NDUFB7, TREX2, KIF5A, GGN, LOC100507501, ROMO1, USP21, NDUFS7, CHCHD6, ELL2, RAVER1, IRF2BP1, LONP1, NDUFB10, BRAT1, AAAS, SSBP4, SLC5A2, ELOB, SIRT6, PRKCSH, TRIM41,
WDR41, EIF3G, ATP5MC2, UFSP1, ATP2A1, BGLAP, ZNF500, MYG1, RPL28, THAP7, CBX4, NUBP2, DCAF8, ZXDC, SNORA57, PRR7, MIR4453HG, WDR24, GCNT7, RUSF1, SPNS1, TIMM13, FBXL19, INO80E, NPRL3,
ISOC2, PRDM11, DICER1-AS1, MAST3, TBC1D10C, CSTPP1, SNHG11, PTOV1, POLD2, PPARGC1B, APC2, MYLK3, RHOT2, MIF-AS1, DGCR6, NOP53, LOC100289092, MIR4746, MIF, TRIM52, FAM86JP, LOC100506472, MVB12A, MICOS13, TMEM161A,
LRRC24, MIR564, EEFSEC, ATP5F1D, ZNF628, GNB1L, MERTK, UBXN1, ABCD4, SLC25A6, DOC2A, AJM1, TMEM177, TRAPPC5, SPTBN4, TPGS1, WASH7P, LOC100507283, NDUFA13, MORN1, UBXN6, C19orf53, FBXL15, PTP4A3, VASH1,
PPP4C, PPOX, SNORA5C, IFT38, P2RY11, APBB3, LMNTD2, GRIK5, LSM10, ZNF668, MUM1, PPFIA3, CCDC78, FASTKD4, MRPL4, RNF40, VASH2, GPR155, ZNF408, NDUFA7, ABI3BP, ASPSCR1, FASTK, MZT2B, LINC00235,
CHERP, ATP13A1, PPAN-P2RY11, MLST8, PTCH2, CHCHD5, ELOF1, ZBED3, NPHP3-AS1, TTYH2, GADD45GIP1, SNORA5A, OXLD1, PHPT1, GABPB1-IT1, ANTKMT, COPE, MIR3176, C19orf44, GDPD5, LOC100506596, ZNF282, DDX41, SLX1A-SULT1A3, COX8A,
NDUFA11, RALY, ZNF516, SNORA50C, MAP1S, FKBP8, TARBP2, ZBTB11-AS1, XPC, CSNK1G2, FAM20A, HAGHL, TLE6, RAB11B, LOC100129924, ZNF746, DCAF13P3, RPS9, GRK4, MIR4749, SF3B5, ZNF688, HEXD, RNF31, PHF21A,
RAB11B-AS1, E4F1, FLYWCH1, FBXL12, INTS15, ZNF341, ZNF672, RFXANK, NLRC3, ASMTL-AS1, MPG, TBXAS1, CORO7, LINC01521, REX1BD, LOC100652894, LRRC14, SNHG19, KLHL12, TRMT2A, MIR4690, NDUFB8, EEF2, LINC01311, D2HGDH,
EMID1, DUSP28, POLRMT, PDE4C, MPLKIP, TMEM94, METTL26, TTC28, DECR2, SPRN, C3orf18, SULT1A3, MLLT1, MED25, UBA52, MIB2, ZNF213-AS1, MIIP, LMF1, NDUFV3, TOLLIP-DT, BTBD2, TMEM179B, MBD6, NELFA,
PIDD1, MIR4721, REPIN1, GTF2H2C, ZBTB17, BSN, BLOC1S4, INTS5, NIT1, NAF1, CES3, GLTPD2, NDUFB2-AS1, ERF, PEX16, MIR4712, PIK3R2, MOSPD3, SNORA75, SCART1, EML3, DUS3L, AAR2, C14orf93, UBALD1,
NDUFS8, USP19, LINC01023, TIGD5, BICDL3P, PAM16, ZBTB45, FAM78A, NICOL1, WASH2P, CATSPERD, TUFM, PCOLCE-AS1, LOC143188, ZNF579, CLPP, SERF2, ZFTRAF1, DHX35, SCAP, ARMH4, LOC100505564, MAU2, DHX30, PSPN,
ZNF768, KANK3, BBC3, BAZ2A, WDR83, LAMB2P1, LOC401010, NRGN, LHB, CRY2, POLR2E, GNAZ, NPAS1, NDST2, CELF5, CCDC157, DCAF15, SNX1, BICRA, FARP2, MCRS1, ACP4, TMEM266, LMAN2, ZNF580,
ZNF598, COX7A1, SNORD12C, MRPL28, PROZ, SPPL2B, ZNF581, PRMT7, COXFA4, CACTIN-AS1, NDUFA2, LOC171391, KIF26B, RPS21, TMEM222, AMBRA1, FBXW7, EXOSC4, ZFP41, ZC3H3, GABPB1-AS1, TSSC4, KIF15, LOC100507599, NKPD1,
FLYWCH2, LOC100289230, PIANP, RANBP3, GTPBP6, FUS, RFX2, KRI1, MRPL53, TXNRD2, ASMTL, ACSF3, LOC100505771, RHOU, PIN1, ZNF771, TTC16, LOC646471, NAGPA, NAA60, COX6A1, UCKL1-AS1, SF3A2, TAF6L, UBAP1L,
YDJC, DELE1, TEX264, GTPBP3, COXFA4L2, PAN2, TNRC6C, STX16-NPEPL1, HNRNPA0, PPAN, INTS1, WDR83OS, STUB1, LOC100128908, FAM53B, SNORD37, RACK1, DDX49, CBX8, TRAPPC11, PRR14, TRIM54, LOC100506023, FARSA, PCMTD2,
LOC730183, ZNF593, KCTD17, MIR4321, SH2D3C, FKBP11, PCCA, SLC27A1, ABCC4, HSD17B1, SAMD11, EEF1B2, ACOT8, ATP5MC3, ZGPAT, CARM1, CRTC1, DNLZ, PGLS, CNNM2, UBL5, SMARCD1, MTA1, ZNF446, LZTR1,
ATXN7L2, R3HDM4, NSMF, ABCA2, FTCDNL1, HCST, BRICD5, VMO1, ACHE, OAZ1, FAM86HP, RPLP2, NISCH, PHF20, GFER, STPG3-AS1, ACBD6, SLC35H1, MEN1, C1orf122, PEX14, AMH, RPS19, LOC283693, CCDC71,
TMEM223, RPS15AP10, LSM4, CCDC12, TIMM29, FBXW9, ZSWIM5, DGCR6L, ACADSB, SETD1A, MBD3, GTF2F1, GLI1, ZNF777, ECSIT, FDXR, TBL3, ZNF865, ZBTB3, SOX12, ZNF517, MIR636, IRX5, SOAT2, SPHK2,
NDUFA3, TTC28-AS1, DPM3, CTNNBL1, UNC5CL, THAP3, ICAM5, FAM53A, DGKQ, DHRS4, UQCR11, ZNF689, JUND, NHP2, DCXR, SMARCD3, TMEM259, TNFSF9, H1-10, SIRT3, RTEL1-TNFRSF6B, BCAT2, ZIC2, RPL36, YJU2,
CPNE1, FIZ1, RTEL1, RFX1, C19orf38, RPAP1, KIAA1614, ANKS3, MIR4469, CPNE7, LOC399491, ATG4D, CABIN1, BATF3, ERGIC3, NFS1, VDAC2, DIS3L2, IFT43, ITGAL, USF1, LOC283588, PRODH, B3GAT3, FMC1,
PAGR1, ADCK1, ZNF646, SEPTIN1, ERICH6, LOC100130172, MYH7B, FAM171A2, WIZ, POLD1, CEND1, LAMTOR2, STK32C, ALDH5A1, RAB11FIP3, RPL3, GPT, CCDC124, C8orf82, MRAS, MTX1, ZNF346, SHARPIN, WDR25, CCS,
ARFGAP1, LOC653712, TRPC4AP, RNF126, MAZ, DMAP1, NRN1L, PFKL, CNPY2, SLC33A2, USP30, TMA16, MIR4442, MIR943, CYC1, ARFGAP2, MRPL41, SLC12A5, TSHZ1, RNF187, CACNA1I, ZNF714, MXD4, OSCAR, KCNH2,
MTX2, LOC284600, PCIF1, LOC728613, SNORA59A, TMPRSS9, TRAF7, AKAP8L, MIR1282, MYO1F, MIR1307, AKR1A1, TEDC2, RAD23A, AXIN1, LAMTOR4, AXIN2, MIR1181, PIN4P1, LOC100128105, DCP1B, TMEM115, LSM7, OAZ2, CARMIL3,
RHBDL1, TECTA, STKLD1, HEMK1, ATXN2L, MRPL23, RHBDD3, C1QL4, WDR18, RNF44, SNAPC2, FBXW4, TMEM198B, ENO1-AS1, CACTIN, AMPD2, ATP5F1B, RPL4, RTN4RL2, ANKDD1A, OGFOD2, UROD, TAB1, CHTF18, DNAAF5,
NNAT, NME9, KCNIP2, TGFBR3, DNASE1, MAP3K12, PPIL2, ZNF174, GRIN3B, COL2A1, TIMM44, LOC100507577, THTPA, EMILIN1, PRR12, BTG2, SMPD4, AQR, AZIN2, THAP4, MCPH1, ATP5F1A, SNORD95, FAM229A, UQCC4,
TRIR, MAN2B1, MIR590, HDAC10, KREMEN2, ZNF212, ZDHHC11, ATG4B, SLX1A, SRA1, RPL8, GAA, GAL3ST3, SNHG9, NKAIN1, SERF2-C15ORF63, ASIC1, ICAM3, B4GALT7, ANKRD24, ASPHD2, NDUFA6-DT, GREB1, TOP3B, SIVA1,
TSC22D1-AS1, CTDP1, APBA3, RNF216, LOC100288162, CIRBP, SNORD104, ZMYM3, SNRNP70, DEAF1, PFDN2, RAB24, FBXL8, HDHD5, AHCY, BMP8A, DGAT1, CROCC, ASIP, TONSL, HCN2, LOC692247, NELFCD, SEPTIN5, NDUFS3,
RPL37A, BCKDK, CLDN20, LETMD1, MYPOP, PRRT2, LOC100507316, LDB1, CAPN15, SH3BP5L, MRPS34, SATB2, DHRS4L2, NYAP1, SF3A1, GALK1, HSPA12A, ZNF213, RPUSD2, ARFRP1, ZNF74, CRNDE, PARS2, DIP2C, PGGHG,
TRIM65, ADAMTS13, AKR7A3, NDUFB2, NAT14, MED16, SDHAP3, IMP4, NTHL1, CDAN1, TKFC, CEP112, RBAK-RBAKDN, CTDSP1, ZFR2, DHX34, NSUN5P2, TAOK2, MRPL54, BCL2L15, LTBP4, CLYBL, RPL19, STK36, ALKBH4,
SMG1P5, CSAD, BSG, INTS11, CASP9, SYNGAP1, HERPUD1, TMCC1-DT, RABAC1, CYP2D7, ZNF687, GPR135, CDH23, SSNA1, LOC100653137, PHYKPL, UQCC3, DNAJA3, LOC100272217, PAN3-AS1, STK25, SEC31B, ZNF503, KLF16, LRRC47,
SLC25A34, MROH8, TNFRSF6B, CXXC1, ACTR5, RPL18, OXA1L, SMARCA5-AS1, SIAH1, RNH1, NUDT7, BABAM1, ZNF740, TSPAN9, LINC00174, PLRG1, COQ6, PHF14, RNF123, MIR647, NPDC1, ZBTB39, RHBDD2, BET1L, ALDOA,
FAM43A, CGREF1, SH2B1, SNX4, BRD4, IPO4, IDH1-AS1, MRPL34, YJU2B, FUT2BP, COPS7B, ATP8B2, ZNF787, REEP6, FASN, G6PC3, STX10, MTLN, AURKAIP1, BOC, SNN, PPP1R35, UQCRQ, MGRN1, AMHR2,
MAP2K6, ATP8B3, MIR671, INAFM1, FRG1, TOR2A, TSFM, AMIGO3, SUGP1, GMEB2, LOC100506753, TMT1B, IFT27, MPST, BORCS8-MEF2B, CHST12, SLC25A42, CAPN10, CHD9, ARFIP2, GCNT1, NFYC-AS1, RSAD1, TEF, ZNF696,
SHMT2, ZBED3-AS1, MPP2, TMEM229B, GPR35, MTG1, GPN2, ADAT3, KLHL26, TIGD6, DGLUCY, KAT8, SLC26A1, ABHD16B, LINC00938, ANKRD34A, KDM4B, STX18-AS1, RBM42, ZNF692, SLC43A1, EVI5L, RNF216P1, RUVBL2, ACAD10,
TARS2, MAPKAPK5-AS1, USP30-AS1, H1-10-AS1, NDUFS2, FAM234A, ARAP1-AS2, LOC100129917, NT5C, NDUFV1
